Organism: Homo sapiens
Source: Enrichr library Rummagene signatures
Set type: gene sets mined from supplementary tables of open-access papers
Resource: https://rummagene.com/

Labelled down (44):
FXYD5 PARP8 MAP1LC3B IGBP1 IGBP1C MAP1LC3B2 CPA3 SNRPD1 IL7R PCGF1 LGMN ETV5 DAD1 PSME1 RPL19 EMP3 RBPMS NDUFB7 TMSB10 CCND2 UBE2D1 MRPS18B RABIF B2M MRPS26
S100A11 MSRB1 CD53 ASS1 VPS28 RPL28 RPS25 RPL11 FAIM NTAN1 IL2RA CCDC59 MRPL52 HSBP1 DNMT3B UXT HES1 NUTF2 SUMO1

Gene set: PMC8987207-DataSheet 1.xls-Immgen Fig 1F-DN3-4 ISP DOWN
Study: PMC8987207
